Organism: Homo sapiens
Source: Harmonizome dataset Allen Brain Atlas Adult Human Brain Tissue Gene Expression Profiles
Set type: tissue
Association: gene-tissue associations by differential expression of gene across tissues
Measurement: gene expression by microarray

High expression (315):
NFAT5, KRTAP4-4, ITSN1, RGP1, DYRK1A, HDGFL3, UBP1, SOAT2, DUXAP10, MCF2L2, RLIG1, CEACAM7, RUBCN, CFAP418, TMOD2, CRIPT, AQP9, SPIN1, GPR21, FERRY3, GOPC, OR1N2, PGPEP1L, CHIT1, FRG1BP,
ZBTB21, CHRNA9, CCSAP, SAMD12, FGFR1OP2, LOC652276, RPRD1A, CLASP2, PEBP1, IPO5, NRXN1, MXD3, RANBP9, AKAP11, MARCHF6, WAS, PCDHB10, TAF13, GGA3, SIK2, OVOL3, TMEM170B, RANBP2, LINC03124, CRPPA,
PPP1R12A, NNT, RNF145, ZNF736, FEM1B, PIK3R1, SKIDA1, ISY1, LOC344593, CHMP4B, PPP2R2C, NRCAM, DHX33, RAB6B, CRCP, GCC2, STARD13, CFHR4, ZBTB4, PFN2, DZIP1, LOC100129321, IPO7, KRAS, SLC30A4,
SH3RF3, KIF5C, TTTY3B, PPP2CA, ALOX12P2, UBE2B, DCTN5, TPTE, MAST4, FBXO11, KIAA0753, SLC36A2, PP12613, NAP1L2, ACBD7, ADTRP, YLPM1, NDUFA1, TOX4, GNB1, LOC100131826, SUPT3H, PSG3, MRPS30, MED9,
SIRT5, NBPF4, LINC00470, GK3, KIAA0513, SPC24, PCDHB14, ATP9A, TADA2A, RC3H2, PIP4K2B, HACE1, NLGN2, CELF3, CMTR1, DDI2, EIF4G3, XPO7, ATF2, OR51A7, HOOK3, TRIM69, RAP2A, DTX2P1-UPK3BP1-PMS2P11, PMS2P2,
BRD3, LMBRD2, ZFR, BMS1P12, RTF1, NDUFB5, PPP1CB, ANKRD13C, HS6ST1, PPM1K, DRP2, FOXD4L3, ODAM, IMPA2, EML6, PCDHB9, PPP4R2, MOB4, CACNG7, TMEM232, ZYG11B, SRP68, KHDRBS2, ATRN, LARS1,
DPM1, CNST, SSBP3, N4BP2L1, C3orf52, SGTB, SDCCAG8, ACACA, LRRTM3, LRFN5, CMAHP, SRPK2, RAPH1, GPATCH2L, DCHS2, TOM1L1, RIDA, HERC4, CTNND2, SORCS3, VPS41, ARNT2, PITPNM3, NOL10, PPP2R5C,
NPBWR2, MRPL42P5, ADD2, WDR47, OLFM4, MAGEE1, SULT4A1, ZNF106, ARMCX4, ADORA2B, PPP3CB, R3HDM2, ANAPC1, TOMM20, ZCCHC2, LRRK2, IL15RA, LOC494141, RBMY1A3P, ZFYVE9, TIPRL, CT47B1, ZNF780B, MAP3K13, DEMA1,
NTRK2, PRPF40B, SEPTIN3, RABGAP1, RNF6, OR2A5, BCL7A, CD47, KCNJ9, CPEB4, LINC00261, RNF11, DUSP7, CHST10, MFHAS1, ZFTA, CYP1A1, HDIP1, KRR1, PCDHB11, TYW2, FLJ45079, C4orf36, PDIA5, SCN8A,
TAF15, ANKRD20A5P, SACK1H, CSRNP2, LDB1, CA13, AKAP10, ZNF785, SLC22A10, MAP10, IL1RAPL2, ATE1, SIRPB1, LINC00324, NAPB, RMDN2, FKBP11, ADGRL2, TMX3, CACNG8, GLT1D1, GRID1, RPH3A, STXBP1, AKT3,
MAP2, SERPINI1, CSHL1, CLDN10, ZNF417, BSN, PHLPP2, ATXN1, APP, YWHAG, SLITRK5, NCOA2, CYP1B1-AS1, DEPDC4, RYR2, STAU2, PREPL, GUF1, UBXN2B, EGR2, USP46, TXNDC16, EGR3, ARRB1, LOC399815,
AP2B1, PNLDC1, ASH1L, RGPD4, UBE2W, SNTG1, SCAMP5, QTMAN, MAP2K5, OPRD1, PPM1L, TOGARAM1, MSL3B, TMEM8B, LARP1B, LINC00923, PDGFC, E2F2, REXO4, BCAP29, SPRYD3, ANKRD26, FIP1L1, DNAI2, KCNT1,
PHTF2, CYTH3, SCG3, SMCO3, MGLL, DDX19A, PCDHB12, WNT10B, BRSK1, NME5, VSTM2A, PXYLP1, ATG14, SORBS1, SLC12A5

Low expression (779):
ZSCAN20, COX4I2, TMBIM4, CDK4, SLX9P1, CNN2, PLA1A, VAMP8, SOX18, GBA3, NLRP1, ITIH2, PLBD1, HLA-F, TASL, NIBAN1, CCR5, BST1, PSTPIP1, TAL2, SMAD5-AS1, CRCT1, NXF5, MYL9, CASS4,
LILRB3, LOC439933, LOC338667, IL31, SEC61A1, MFAP4, ASCC2, COL3A1, AOC3, SLC39A1, PRSS27, EDEM2, TRIM42, REC8, VMO1, CLEC17A, TCIRG1, ARHGEF5, ARHGAP18, LMNA, IL22RA2, PRAM1, ZNF174, PROCR, RBM42,
LCN9, TPM2, FOXN4, SEL1L2, S100A4, NIBAN3, PDCD4-AS1, SLC52A1, ADPGK, EGFL8, MAPKAPK2, ITGB7, TAS1R1, SNHG17, LINC00482, ITGAX, RUNX1-IT1, SAPCD1, HNF1A, HCG22, LILRB4, ABCA7, JAML, GAB3, DND1,
DRG2, GBGT1, ZNF589, PTGER4, GALK1, MCM5, LCP1, GLYATL1P4, APOBEC3G, KCNE1, VWF, CDC25A, IRF7, H2AC19, C1QTNF8, KYNU, ARHGAP30, KRTAP10-1, ACTG2, P3H1, HLA-B, PPP1R27, RDH16, B3GALT4, PROKR1,
CDIPTOSP, CASP1, GAFA1, MYH15, NCKAP1L, PRX, PAPPA, ZNF792, KCNK17, ALG8, CLDN5, MYO1H, SERTAD3, RNF122, NXT1, DPEP2, RASAL3, ARHGEF39, TMC8, LYZL6, TFEB, CHRNA5, H3C11, PMAIP1, SLX4,
S100A11, LILRB2, CMTM7, MS4A7, UGT1A9, NHLH1, CRADD, HAND2, TELO2, STT3A, RGPD8, TEKT4P2, LYVE1, RFXANK, MIR1-1HG, CBX8, CARD6, NAALADL1, LOC390705, THAP7-AS1, SPINT1, RPE65, PSMD9, MAB21L2, UBA7,
LATS2, GRN, TAGLN, P2RY8, WEE2-AS1, COPE, TMED4, ASPN, HACL2, KDELR1, MFRP, CCL19, FAAP20, EMILIN1, RPLP0, ARAP1, SLC25A28, C7, LOC151174, HAUS5, EFCC1, FMO5, HSD17B10, HLA-C, FST,
HIF1AN, RNF207, CRACR2B, C12orf75, IL3RA, HYAL2, H2AC7, HLA-DMA, HLA-E, C19orf38, TRIM72, MIDEAS, CD320, ZNF407-AS1, TAP1, CYB561A3, TALDO1, ALOX5, CGB5, USH1G, GJB7, HLA-DPB1, BOK, CC2D1B, INTS4,
PARVG, CFB, MC5R, SWI5, FABP4, SCP2D1-AS1, CMC4, NPFF, TRIM27, FAM225A, LIPE, RANGRF, ALDOB, DYNLT2, HSPA1B, SCN11A, RFNG, SMAD9, OR13A1, ZNF761, ESRRB, CPNE2, LMAN2, NDUFB7, RUNX1,
OOEP, ADPRS, JPH2, SHQ1, BORCS8, NPCDR1, HLA-H, GDF2, HLA-DQB2, TSPAN2, PLP2, FAAP24, HLA-DPB2, HSPA6, GZMH, TRIM47, VWA5B1, CGAS, RPP38, PRPH, LUM, MYO1A, UBIAD1, TIPIN, S1PR2,
RPL23AP82, N4BP3, LINC01002, MSI1, COL1A1, FGF4, SAC3D1, GIMAP8, GPR35, HLA-DMB, PDIA4, ANG, PDLIM1, RBM45, S100A8, SRPK3, ACTA2, HLA-DRA, ABI3, LOC100130256, CDNF, LTC4S, PRDM6, NKAPP1, TSPAN8,
CRIP1, MATN2, SERPINB10, GDPD3, UTP11, MARCO, CLCF1, ERBB2, PRM2, SLC1A7, MTMR8, MDK, LOC100130987, PXDC1, CFI, OR5K3, TMCO2, TAF6L, OR2T27, IL37, TNFRSF13C, PI4KB, SLC25A1, CAVIN1, FAM120C,
FCRL6, ZNF747, CARD11, SLC5A2, OR1J4, RRP1B, GMPR, THEM6, LOC729839, PSMG4, CCL2, CECR2, DNAH17, FOXD2, CRTC2, CHST6, ATP7A, CEP131, KRTAP3-1, UTP15, SGF29, SMTN, NPY4R, CNNM3, PLA2G4D,
MANF, GJA4, NUB1, NFKBID, PRKRIP1, CIROZ, CCDC185, C19orf18, POLD1, PCDHB1, RIT1, NT5C, ANGPT1, PIGM, GLIPR2, FOXA3, ACTMAP, ORM2, PADI6, MFNG, OR10V1, SPCS2, ZBTB11-AS1, GDF15, LAMB2,
AMBN, CD300LB, DHX29, NPB, ZNF446, GH2, CLTCL1, MIXL1, IFI30, HINT2, MTA2, SBDSP1, MED25, LRP6, WASF2, PAK4, PCDH18, BAALC-AS2, SIM1, GGT5, HLA-DRB5, NXPH4, LOC392196, SLC61A1, MYOM1,
SFR1, EFNA1, HK2, SHARPIN, OR2A9P, KRT4, LMO2, INTS9, PARD6G, RRAD, HNRNPUL1, MICB, PGGHG, TMUB1, CAVIN3, LINC00615, WNT11, SLC16A3, ACSL1, NELFE, DDX43, SYNGR2, DOCK6, PLCG2, LETM2,
PTPN6, OAS2, ATAD2B, ACKR5, RHOB, DMRT1, RPL13AP17, CSN1S1, FHL5, GGA1, ACACB, SLX9, LOC649330, ITPR3, PLCD4, FGF6, TRIM63, MRPL23, TMED10P1, ZNF691, TOR4A, HRCT1, PRIM2, BCLAF3, PFN4,
C8orf58, SCRN2, MYO15B, ZC3H12A, HDAC7, UBA6, MYH11, STIP1, UQCC3, PCYT2, APLNR, SOX14, C11orf96, PYCARD, HOXD3, SRGN, COL18A1, FMO2, LITAF, MCAM, APRT, PRXL2C, AAAS, DHRS2, BAGE,
LIG3, SFN, FKBP7, ZBTB3, TM9SF1, ZNF879, MARVELD2, NHEJ1, TNFRSF12A, PSEN2, PDZK1, RPLP2, HLA-DPA1, LY6K, TBX19, RPS16, NDUFS7, CYP7A1, SHBG, LINC00847, FCGR1BP, DHODH, CIMIP7, RNH1, MUC5AC,
IL1B, CPVL, ACTL6A, LOC646670, B3GNT5, SRPRB, VGLL3, SNORD14E, FUCA1, ZWILCH, RPL19, FOXN2, PAQR5, ITGB3, ETV2, NOTCH3, CD48, LOC440570, CDA, RRN3P2, RGS10, FUCA2, NAP1L4, SPRR4, LOC729887,
SPATC1, TCEANC, CCDC141, FBP1, TP53INP1, TJP2, RHOD, IRF5, RGS9, CDIN1, TTC32, KRTAP10-2, BMF, FTMT, CFLAR, RPS28, ARHGEF19, VSIG2, HLA-DRB1, SDS, NUPR1, CD69, PEX39, ST18, C1QC,
ECSCR, DPF2, BRAT1, GCN1, CYTH4, CCDC102A, AIF1, LINC02870, TMEM259, ZNF414, HLA-L, RSU1, SGK1, HMBS, TMEM87A, SNHG11, CRIPTO, MVP, PHF1, KCNMB1, HRH3, GIMAP5, RGL2, UCK1, IGF2BP1,
NOL3, CTRC, FLII, LOC391322, AP3B1, DENND5A, CIAO3, MGMT, FOXN3-AS1, CD74, SUSD3, CASC3, PRDM7, ATP5F1EP2, SDHAF1, DOK1, PDE6D, SOX17, ZNF735, PTCRA, RPL10, GK5, ZNF837, FAM241A, WFDC3,
TIPARP, LINC01205, USP53, ADAM7, SCIN, TDRD12, RELA, COMT, C15orf62, PIGT, OR6C2, PAK2, CD68, CALR, WDR77, HAPLN2, CROCC, CASP5, SPARC, FAM117A, SYNJ2BP, FOXN1, PPP2R3B, PDGFRL, H2AC15,
TES, HBEGF, SRSF3, NR2E3, FGL2, PELP1, FKTN, SEMA6A, MYL12A, LOC440434, C1QA, EME2, NGLY1, LST1, P2RX4, TEKT4, AMELY, NSMCE4A, C9orf43, ABT1, CNR2, IRGC, SLC25A39, ZNF784, OSTCP1,
SMG6, WDR89, RNF126, UBA52, FMC1, SP140, ALAS2, NUAK2, PNPLA2, DNAJC14, UHRF1, DPH6, ITPRIP, LIG1, LINC00926, COPG2, MORF4, COL28A1, MKS1, MIMS1, LYSET, SNRNP48, SSR4, ARFGAP3, LIPG,
TMEM255B, ST7-AS1, TMEM40, DCANP1, IRAK3, HLA-J, TOB2P1, TIMM29, SERPINB6, DMBX1, VASP, SLC16A11, GLA, KIR2DL4, ARHGEF16, CTAGE9, MTHFS, C4A, MYADM, KIZ, ARHGAP45, ACSM1, RIPK4, AKR7A3, DUSP10,
ARHGAP22, ZNF345, TLN1, GTPBP2, CFAP61, MTHFSD, SEC22B, NPPC, TMEM125, A1BG, NDST4, S1PR4, LAMTOR4, CASP4, DPM3, MMAB, H3C3, FAM43A, GLYATL2, PDE5A, SCNN1B, KRT18P65, C3, LENG9, KLK4,
CCNB3, SLC25A24, TCF3, ALDH16A1, NALCN, CERS2, CPN2, FMO1, TNMD, HLA-K, GBP3, BCL2L12, HCP5, LILRP2, CYTL1, SLX1A, CPA4, C8orf82, APOL3, SLC38A10, GOLGA4, CATSPERT, OR1D5, A2M, SLC22A6,
TMEM222, PLD4, PKN1, AOAH, CCDC88B, HLA-DQA1, C1orf226, MIIP, NOTCH4, ZNF599, RABAC1, PDE3A, ERMARD, CLDN16, PROSER2, TCEA3, BEST3, AKAP1, MIR17HG, CLN5, SFT2D3, YY2, TMEM11, CHEK2P2, ADAM28,
USP40, PCK1, HKDC1, RELT, KCNJ15, SLC52A2, SPG21, TMEM45A, LOC284600, CSTF1, FLVCR1-DT, TTC7A, PACSIN2, SLC25A2, NAPSB, RAB9A, LINC02076, KCNH2, ATP2A1, LOC100128288, ASB10, EDN3, RASSF1, TMEM252, SCUBE2,
WDR83OS, PAXX, CNTROB, LRRC1

Gene list: precuneus, right, superior lateral bank of gyrus
